Colon_Hellebrekers07_81genes
Homo sapiens, GeneSigDB

Table 1. Genes down-regulated in tumor-conditioned endothelial cells and up-regulated by DAC and TSA *Log ratio 1: HUVEC  versus HUVEC+;log ratio 2: HUVEC+ versus HUVEC ;log ratio 3: HUVEC+ versus HUVEC+ DAC and TSA;log ratio 4: HUVEC+ DAC and TSA versus HUVEC+. Genes are ranked in descending order according to the sum of the absolute values of the four individual log ratios. If genes were represented by multiple cDNA probes  the probe with the highest change in expression levels is shown. cYes  CpG island was found in the region ( 1 000;+500) relative to the transcription start site. No  no CpG island was found in the region ( 1 000;+500) relative to the transcription start site. UK  transcription start site is unknown

Tissue: Colon
Study organism: Human
Platform: Agilent_Human1A
Source paper: PMID 17483324, Table11

Genes (81):
- ABCG1 (ATP binding cassette subfamily G member 1)
- ABI3BP (ABI family member 3 binding protein)
- ACSF2 (acyl-CoA synthetase family member 2)
- ADA (adenosine deaminase)
- ADM (adrenomedullin)
- APOE (apolipoprotein E)
- ASAH1 (N-acylsphingosine amidohydrolase 1)
- ASS1 (argininosuccinate synthase 1)
- BDNF (brain derived neurotrophic factor)
- CADM1 (cell adhesion molecule 1)
- CCL11 (C-C motif chemokine ligand 11)
- CDH2 (cadherin 2)
- CDKN1A (cyclin dependent kinase inhibitor 1A)
- CLIP3 (CAP-Gly domain containing linker protein 3)
- CLU (clusterin)
- CNN1 (calponin 1)
- COL2A1 (collagen type II alpha 1 chain)
- COL4A2 (collagen type IV alpha 2 chain)
- COL6A1 (collagen type VI alpha 1 chain)
- CPE (carboxypeptidase E)
- CREB3L1 (cAMP responsive element binding protein 3 like 1)
- CTSB (cathepsin B)
- CUX1 (cut like homeobox 1)
- CXCL1 (C-X-C motif chemokine ligand 1)
- CXCL6 (C-X-C motif chemokine ligand 6)
- CXCL8 (C-X-C motif chemokine ligand 8)
- DKK3 (dickkopf Wnt signaling pathway inhibitor 3)
- DMD (dystrophin)
- EDIL3 (EGF like and discoidin domains 3)
- F2RL2 (coagulation factor II thrombin receptor like 2)
- FABP4 (fatty acid binding protein 4)
- FAT1 (FAT atypical cadherin 1)
- FBN1 (fibrillin 1)
- FILIP1 (filamin A interacting protein 1)
- FTH1 (ferritin heavy chain 1)
- FUCA1 (alpha-L-fucosidase 1)
- GABRA1 (gamma-aminobutyric acid type A receptor subunit alpha1)
- GADD45A (growth arrest and DNA damage inducible alpha)
- HLA-C (major histocompatibility complex, class I, C)
- ICAM1 (intercellular adhesion molecule 1)
- IER3 (immediate early response 3)
- IFI27 (interferon alpha inducible protein 27)
- IFI6 (interferon alpha inducible protein 6)
- IGF2R (insulin like growth factor 2 receptor)
- IGFBP3 (insulin like growth factor binding protein 3)
- IGFBP7 (insulin like growth factor binding protein 7)
- IL32 (interleukin 32)
- IL6 (interleukin 6)
- INHBA (inhibin subunit beta A)
- ITGA3 (integrin subunit alpha 3)
- ITM2B (integral membrane protein 2B)
- LAMC2 (laminin subunit gamma 2)
- LRP1 (LDL receptor related protein 1)
- MCM7 (minichromosome maintenance complex component 7)
- MEFV (MEFV innate immunity regulator, pyrin)
- MX1 (MX dynamin like GTPase 1)
- NDRG4 (NDRG family member 4)
- NNAT (neuronatin)
- NPC2 (NPC intracellular cholesterol transporter 2)
- NPPB (natriuretic peptide B)
- NUAK1 (NUAK family kinase 1)
- OLFML3 (olfactomedin like 3)
- P3H2 (prolyl 3-hydroxylase 2)
- PDLIM3 (PDZ and LIM domain 3)
- QSOX1 (quiescin sulfhydryl oxidase 1)
- RELB (RELB proto-oncogene, NF-kB subunit)
- SDC4 (syndecan 4)
- SERPINE2 (serpin family E member 2)
- SLCO1A2 (solute carrier organic anion transporter family member 1A2)
- SMTN (smoothelin)
- TACSTD2 (tumor associated calcium signal transducer 2)
- TAGLN (transgelin)
- TGFA (transforming growth factor alpha)
- TGFB2 (transforming growth factor beta 2)
- TMEM45A (transmembrane protein 45A)
- TNFAIP3 (TNF alpha induced protein 3)
- TNFRSF21 (TNF receptor superfamily member 21)
- TSPAN2 (tetraspanin 2)
- UCP2 (uncoupling protein 2)
- USF1 (upstream transcription factor 1)
- VCAN (versican)
